# CDC34

Organism: Saccharomyces cerevisiae
Source: YeastEnrichr library PPI Hubs BioGRID 2018
Set type: interaction partners of the named gene

Genes (53):
- UBI4 (ubiquitin)
- GIS2 (mRNA-binding translational activator GIS2)
- CBF2 (Cbf2p)
- SPB4 (ATP-dependent RNA helicase SPB4)
- SAF1 (SCF ubiquitin ligase complex subunit SAF1)
- SBP1 (Sbp1p)
- HIST1H2AC
- ETR1 (enoyl-)
- FAR1 (cyclin-dependent protein serine/threonine kinase inhibiting protein FAR1)
- SKP1 (SCF ubiquitin ligase subunit SKP1)
- LRS4 (Lrs4p)
- SIN4 (Sin4p)
- CDC6 (AAA family ATPase CDC6)
- CCR4 (CCR4-NOT core exoribonuclease subunit CCR4)
- SIC1 (cyclin-dependent protein serine/threonine kinase inhibiting protein SIC1)
- CDC4 (SCF ubiquitin ligase complex subunit CDC4)
- NAM7 (ATP-dependent RNA helicase NAM7)
- CSNK2A1
- H3F3A
- ESA1 (NuA4 histone acetyltransferase complex catalytic subunit ESA1)
- GDH2 (glutamate dehydrogenase (NAD(+)))
- H4
- MET30 (ubiquitin-binding SDF ubiquitin ligase complex subunit MET30)
- RTT101 (cullin RTT101)
- CDC53 (cullin CDC53)
- CAK1 (cyclin-dependent protein kinase-activating kinase CAK1)
- POL12 (DNA-directed DNA polymerase alpha subunit POL12)
- CLN2 (cyclin CLN2)
- HMT1 (protein-arginine omega-N methyltransferase HMT1)
- SPT21 (Spt21p)
- MEP3 (ammonium permease MEP3)
- RSP5 (NEDD4 family E3 ubiquitin-protein ligase)
- MET4 (Met4p)
- DRS2 (aminophospholipid-translocating P4-type ATPase DRS2)
- CRT10 (Crt10p)
- RTG2 (Rtg2p)
- SWE1 (tyrosine protein kinase SWE1)
- MMS1 (Mms1p)
- HIST1H2BD
- HSP104 (chaperone ATPase HSP104)
- UBA1 (E1 ubiquitin-activating protein UBA1)
- CDC9 (DNA ligase (ATP) CDC9)
- FOX2 (bifunctional hydroxyacyl-CoA dehydrogenase/enoyl-CoA hydratase FOX2)
- CDC34 (SCF E2 ubiquitin-protein ligase catalytic subunit CDC34)
- CKA2 (casein kinase 2 catalytic subunit CKA2)
- TIF4631 (translation initiation factor eIF4G)
- CKA1 (casein kinase 2 catalytic subunit CKA1)
- DHH1 (DExD/H-box ATP-dependent RNA helicase DHH1)
- HRT1 (SCF ubiquitin ligase complex subunit HRT1)
- RPL40A (ubiquitin-60S ribosomal protein eL40 RPL40A fusion protein)
- GRR1 (SCF ubiquitin ligase complex subunit GRR1)
- PSH1 (ubiquitin-protein ligase PSH1)
- XRN1 (chromatin-binding exonuclease XRN1)
